# GOMF_PHOSPHATIDYLINOSITOL_3_KINASE_REGULATOR_ACTIVITY

Organism: Homo sapiens
Source: MSigDB 2026.2.Hs, GO molecular function

phosphatidylinositol 3-kinase regulator activity

Members (14):
AGAP2 WDR91 WASHC1 WDR81 RUBCN ATG14 FLT3 TRIM27 PRKD1 KLF4 PIK3R1 SH3GLB1 IRS2 PIK3IP1

Exact source: GO:0035014
